# hydroxyproline transport

Organism: Macaca mulatta
Source: Gene Ontology annotations
Aspect: biological process
Evidence codes: IEA electronic annotation

The directed movement of hydroxyproline into, out of or within a cell, or between cells, by means of some agent such as a transporter or pore.

Genes annotated directly (1):
- SLC1A4 (solute carrier family 1 member 4): involved in, IEA

Identifier: GO:0034589
Synonyms: 4-hydroxyproline transport
Parent terms: is a amino acid transport; is a carboxylic acid transport; is a modified amino acid transport
